Phenotype: dorsal longitudinal anastomotic vessel
Organism: Danio rerio
Source: ZFIN single-gene phenotypes, by affected structure or process
Aspect: zebrafish anatomy
Paired trunk vessels that run medially along the dorsal-most portion of the trunk and post-vent region. The DLAVs are formed by the longitudinal anastomoses of the intersegmental vessels to form a right and left pair of dorsal longitudinal anastomotic vessels. These paired vessels remodel to form a single plexiform vessel beginning at 3dpf continuing until after 7dpf.  The basilar artery connects to the DLAVs at the caudal end of the medulla oblongata.  In the early embryo (2.5-3.5 dpf) the primitive hindbrain channels also connect to the DLAV.
Identifier: ZFA:0005025
Synonyms: DLAV
Parent terms: is a anatomical entity; is a blood vessel; part of axial vasculature; part of trunk vasculature; part of post-vent vasculature

Genes whose perturbation gives this phenotype (116):
- mir27a (microRNA 27a): (morphology) y1Tg + MO1-mir27a ZDB-PUB-120106-3
- egfl6 (EGF like domain multiple 6): (blood vessel morphogenesis decreased occurrence) egfl6<zf774/zf774>; s843Tg ZDB-PUB-161027-4; (blood vessel morphogenesis decreased occurrence) s843Tg + MO1-egfl6 ZDB-PUB-161027-4
- tmem184a (transmembrane protein 184a): (incomplete structure) y1Tg + MO2-tmem184a ZDB-PUB-220921-2; (incomplete structure) y1Tg + MO1-tmem184a ZDB-PUB-220921-2
- iqsec1b (IQ motif and Sec7 domain ArfGEF 1b): (incomplete structure) y1Tg + MO2-iqsec1b + MO4-tp53 ZDB-PUB-140502-12; (structure) y1Tg + MO2-iqsec1b + MO4-tp53 ZDB-PUB-140502-12; (incomplete structure) y1Tg + MO1-iqsec1b + MO4-tp53 ZDB-PUB-140502-12; 2 more
- wnk1a (WNK lysine deficient protein kinase 1a): (hypoplastic) y1Tg + MO1-wnk1a ZDB-PUB-140830-2
- ap1g1 (adaptor related protein complex 1 subunit gamma 1): (malformed) sd2Tg; y1Tg + MO2-ap1g1 ZDB-PUB-170405-7
- fam43b (family with sequence similarity 43 member B): (morphology) y1Tg + MO2-fam43b ZDB-PUB-090629-15; (morphology) y1Tg + MO1-fam43b ZDB-PUB-090629-15
- gipc1 (GIPC PDZ domain containing family, member 1): (truncated) gipc1<skt1/skt1>; y1Tg ZDB-PUB-190507-27; (absent) y1Tg + MO1-gipc1 ZDB-PUB-100322-11
- dre-mir-462 (microRNA 462): (disconnected) WT + MO1-dre-mir-462 ZDB-PUB-181127-30
- mir27b (microRNA 27b): (morphology) y1Tg + MO1-mir27b ZDB-PUB-120106-3
- lpar1 (lysophosphatidic acid receptor 1): (irregular spatial pattern) y1Tg + MO1-lpar1 ZDB-PUB-080714-11
- plk2b (polo-like kinase 2b (Drosophila)): (aplastic/hypoplastic) s896Tg + MO3-plk2b ZDB-PUB-150526-5; (aplastic/hypoplastic) s896Tg + MO2-plk2b ZDB-PUB-150526-5
- syk (spleen tyrosine kinase): (morphology) y1Tg + MO1-syk ZDB-PUB-100126-14
- elmo1 (engulfment and cell motility 1 (ced-12 homolog, C. elegans)): (malformed) AB + MO2-elmo1 ZDB-PUB-100518-16; (malformed) y1Tg + MO2-elmo1 ZDB-PUB-100518-16
- tmem33 (transmembrane protein 33): (split) hu5333Tg; y1Tg + MO1-tmem33 + MO2-tmem33 ZDB-PUB-190215-8; (malformed) hu5333Tg; y1Tg + MO1-tmem33 + MO2-tmem33 ZDB-PUB-190215-8; (sprouting angiogenesis decreased occurrence) hu5333Tg; y1Tg + MO1-tmem33 + MO2-tmem33 ZDB-PUB-190215-8; 1 more
- mir2188 (microRNA 2188): (morphology) s843Tg + MO1-mir2188 ZDB-PUB-120706-22
- egf (epidermal growth factor): (blood circulation absent) y1Tg + MO1-egf ZDB-PUB-140102-11
- shc1 (SHC (Src homology 2 domain containing) transforming protein 1): (morphology) s843Tg + MO2-shc1 ZDB-PUB-111122-33
- heg1 (heart development protein with EGF like domains 1): (cell-cell junction decreased amount) s843Tg + MO1-heg1 ZDB-PUB-210813-9; (cell-cell junction mislocalised) s843Tg + MO1-heg1 ZDB-PUB-210813-9
- rin2a (Ras and Rab interactor 2a): (increased amount) s843Tg + MO1-rin2a ZDB-PUB-210514-9
- amotl2a (angiomotin like 2a): (aplastic) y1Tg + MO1-amotl2a ZDB-PUB-111011-1; (closed) s843Tg; sd2Tg + MO1-amotl2a ZDB-PUB-140513-22
- tgfbr3 (transforming growth factor, beta receptor III): (blood vessel development decreased occurrence) y1Tg + MO2-tgfbr3 ZDB-PUB-150716-3; (aplastic) y1Tg + MO2-tgfbr3 ZDB-PUB-150716-3
- zap70 (zeta chain of T cell receptor associated protein kinase 70): (morphology) y1Tg + MO2-zap70 ZDB-PUB-100126-14
- etsrp (ETS1-related protein): (malformed) etsrp<y11/y11>; y1Tg ZDB-PUB-150301-12
- krit1 (KRIT1 ankyrin repeat containing): (unlumenized) krit1<ty219c/ty219c>; y1Tg (AB) ZDB-PUB-101018-2; (cell-cell junction decreased amount) s843Tg + MO1-krit1 ZDB-PUB-210813-9; (cell-cell junction mislocalised) s843Tg + MO1-krit1 ZDB-PUB-210813-9
- rcan1a (regulator of calcineurin 1a): (angiogenic sprout fusion arrested) y1Tg + MO1-rcan1a ZDB-PUB-170309-2
- rasa3 (RAS p21 protein activator 3): (unlumenized) y1Tg + MO3-rasa3 ZDB-PUB-180131-9; (decreased thickness) y1Tg + MO3-rasa3 ZDB-PUB-180131-9
- tspan18a (tetraspanin 18a): (structurally discontinuous) y1Tg + MO2-tspan18a (TU) ZDB-PUB-200724-5; (structurally discontinuous) y1Tg + MO1-tspan18a (TU) ZDB-PUB-200724-5
- gsk3ba (glycogen synthase kinase 3 beta, genome duplicate a): (aplastic) y1Tg + MO1-gsk3ba ZDB-PUB-140728-21
- kdrl (kinase insert domain receptor like): (hypoplastic) y1Tg + MO5-kdrl ZDB-PUB-140830-2; (aplastic) kdrl<um6/um6>; y1Tg ZDB-PUB-090310-21; (aplastic) kdrl<um19/um19>; y1Tg ZDB-PUB-090310-21
- hspa12b (heat shock protein family A (Hsp70) member 12B): (non-functional) y1Tg + MO1-hspa12b ZDB-PUB-060921-13; (non-functional) WT + MO2-hspa12b ZDB-PUB-060921-13
- uxt (ubiquitously-expressed, prefoldin-like chaperone): (blood vessel development decreased occurrence) s843Tg + MO2-uxt ZDB-PUB-150127-13
- cavin2a (caveolae associated protein 2a): (aplastic/hypoplastic) y1Tg + MO2-cavin2a ZDB-PUB-170916-7; (aplastic/hypoplastic) y1Tg + MO1-cavin2a ZDB-PUB-170916-7
- mcamb (melanoma cell adhesion molecule b): (aplastic) la116Tg + MO3-mcamb ZDB-PUB-101101-1
- rab4a (RAB4a, member RAS oncogene family): (malformed) y1Tg + MO1-rab4a ZDB-PUB-140513-58
- dcbld2 (discoidin, CUB and LCCL domain containing 2): (hypoplastic) s896Tg; y7Tg + MO3-dcbld2 ZDB-PUB-131122-20
- unc5b (unc-5 netrin receptor B): (malformed) y1Tg + MO2-unc5b ZDB-PUB-100518-16
- dre-mir-731 (microRNA 731): (disconnected) WT + MO1-dre-mir-731 ZDB-PUB-181127-30
- slc2a1a (solute carrier family 2 member 1a): (malformed) zf565Tg + MO3-slc2a1a ZDB-PUB-141112-7; (aplastic) zf565Tg + MO4-slc2a1a ZDB-PUB-141112-7; (malformed) zf565Tg + MO4-slc2a1a ZDB-PUB-141112-7
- ccn1l2 (cellular communication network factor 1, like 2): (morphology) s843Tg + MO2-ccn1l2 ZDB-PUB-190821-7; (morphology) s843Tg + MO1-ccn1l2 ZDB-PUB-190821-7
- enpp2 (ectonucleotide pyrophosphatase/phosphodiesterase 2): (aplastic) y1Tg + MO1-enpp2 (AB) ZDB-PUB-111024-4; (aplastic) y1Tg + MO2-enpp2 (AB) ZDB-PUB-111024-4
- foxf1 (forkhead box F1): (morphology) y1Tg + MO1-foxf1 + MO4-tp53 ZDB-PUB-180703-5
- pdcd2 (programmed cell death 2): (broken) y1Tg + MO2-pdcd2 ZDB-PUB-120718-38; (malformed) y1Tg + MO2-pdcd2 ZDB-PUB-120718-38
- slc2a1b (solute carrier family 2 member 1b): (malformed) zf565Tg + MO2-slc2a1b ZDB-PUB-141112-7; (malformed) zf565Tg + MO3-slc2a1b ZDB-PUB-141112-7; (aplastic) zf565Tg + MO3-slc2a1b ZDB-PUB-141112-7
- ahr2 (aryl hydrocarbon receptor 2): (decreased amount) ahr2<hu3335/hu3335> ZDB-PUB-170818-4
- fmnl3 (formin like 3): (aplastic) y1Tg + MO1-fmnl3 ZDB-PUB-120127-6
- rasip1 (Ras interacting protein 1): (has extra parts of type dorsal longitudinal anastomotic vessel intracellular vesicle) rasip1<ubs28/ubs28>; nkuasrfp1aTg; ubs3Tg; uq11bhTg ZDB-PUB-210813-9; (lumen malformed) rasip1<ubs28/ubs28>; s843Tg ZDB-PUB-210813-9; (has extra parts of type dorsal longitudinal anastomotic vessel intracellular vesicle) rasip1<ubs28/ubs28>; nkuasrfp1aTg; ubs3Tg ZDB-PUB-210813-9; 7 more
- mir30a (microRNA 30a): (malformed) y1Tg + MO1-mir30a ZDB-PUB-130710-115
- amotl2b (angiomotin like 2b): (closed) s843Tg; sd2Tg + MO1-amotl2b + MO2-amotl2b + MO3-amotl2b ZDB-PUB-140513-22
- hapln1b (hyaluronan and proteoglycan link protein 1b): (hypoplastic) zn1Tg + MO1-hapln1b ZDB-PUB-090330-6
- cd93 (CD93 molecule): (immature) s843Tg + MO1-cd93 ZDB-PUB-190407-5
- cttnl (cortactin, like): (decreased diameter) y1Tg + MO1-cttnl ZDB-PUB-110823-2; (morphology) y1Tg + MO1-cttnl ZDB-PUB-110823-2
- mb (myoglobin): (aplastic) y1Tg + MO1-mb ZDB-PUB-090424-13
- hsp90ab1 (heat shock protein 90 alpha family class B member 1): (malformed) y1Tg + MO4-hsp90ab1 ZDB-PUB-121127-12
- utp15 (UTP15 small subunit processome component): (aplastic) utp15<la1908/la1908>; la116Tg ZDB-PUB-111011-36
- birc5a (baculoviral IAP repeat containing 5a): (morphology) y1Tg + MO1-birc5a ZDB-PUB-090330-14; (aplastic) y1Tg + MO1-birc5a + MO2-birc5a ZDB-PUB-070523-24
- ubiad1 (UbiA prenyltransferase domain containing 1): (broken) ubiad1<bns31131/bns31131>; s843Tg ZDB-PUB-130213-4
- slc40a1 (solute carrier family 40 member 1): (structure) sd2Tg; y1Tg + MO1-slc40a1 ZDB-PUB-050818-2
- plxnd1 (plexin D1): (truncated) plxnd1<skt6/skt6>; y1Tg ZDB-PUB-190507-27
- e2f8 (E2F transcription factor 8): (hypoplastic) s843Tg + MO1-e2f8 ZDB-PUB-120822-27
- e2f7 (E2F transcription factor 7): (hypoplastic) s843Tg + MO1-e2f7 ZDB-PUB-120822-27
- dll4 (delta like canonical Notch ligand 4): (malformed) sh512Tg; y1Tg + CRISPR2-dll4 ZDB-PUB-190215-8; (increased diameter) sh512Tg; y1Tg + CRISPR2-dll4 ZDB-PUB-190215-8
- clec14a (C-type lectin domain containing 14A): (immature) clec14a<ci15/ci15>; s843Tg ZDB-PUB-190407-5
- cdh5 (cadherin 5): (malformed) cdh5<ubs8/ubs8>; s843Tg ZDB-PUB-141107-3
- mettl3 (methyltransferase like 3): (morphology) mettl3<hzu103/+>; la116Tg ZDB-PUB-210401-12; (decreased branchiness) mettl3<hzu103/+>; la116Tg ZDB-PUB-210401-12
- prkcz (protein kinase C, zeta): (aplastic) y1Tg + MO2-prkcz ZDB-PUB-120905-2; (aplastic) y1Tg + MO1-prkcz ZDB-PUB-120905-2
- mtmr8 (myotubularin related protein 8): (malformed) la116Tg + MO1-mtmr8 ZDB-PUB-100910-31
- fermt2 (FERM domain containing kindlin 2): (morphology) s843Tg + MO1-fermt2 + MO2-fermt2 ZDB-PUB-110317-35
- prkd1 (protein kinase D1): (malformed) y1Tg + MO1-prkd1 (AB) ZDB-PUB-130805-28; (malformed) y1Tg + MO2-prkd1 (AB) ZDB-PUB-130805-28
- s1pr1 (sphingosine-1-phosphate receptor 1): (disorganized) y1Tg + MO2-s1pr1 ZDB-PUB-121220-12; (endothelial cell decreased amount) s896Tg; ubs1Tg + MO2-s1pr1 ZDB-PUB-121220-12
- plekhg5b (pleckstrin homology domain containing, family G (with RhoGef domain) member 5b): (aplastic) y1Tg + MO2-plekhg5b ZDB-PUB-081001-19; (aplastic) y1Tg + MO1-plekhg5b ZDB-PUB-081001-19
- nr2f1b (nuclear receptor subfamily 2, group F, member 1b): (structure) sd2Tg; y1Tg + MO4-nr2f1b ZDB-PUB-151119-11
- fkbpl (FKBP prolyl isomerase like): (malformed) y1Tg + MO2-fkbpl ZDB-PUB-150315-8; (malformed) y1Tg + MO1-fkbpl ZDB-PUB-150315-8
- peak1 (pseudopodium-enriched atypical kinase 1): (agenesis) y1Tg + MO1-peak1 ZDB-PUB-180607-5
- tek (TEK tyrosine kinase, endothelial): (broken) y1Tg + MO1-tek ZDB-PUB-140710-15
- amot (angiomotin): (aplastic) y1Tg + MO2-amot ZDB-PUB-070820-14; (aplastic) y1Tg + MO1-amot ZDB-PUB-070820-14
- loxl2a (lysyl oxidase like 2a): (absence of anatomical entity) y1Tg + MO1-loxl2a ZDB-PUB-210805-9; (disorganized) y1Tg + MO1-loxl2a ZDB-PUB-110816-15
- cygb1 (cytoglobin 1): (decreased amount) cygb1<sud20/sud20> (RW) ZDB-PUB-201229-21
- gas6 (growth arrest specific 6): (malformed) zf531Tg + MO2-gas6 ZDB-PUB-140317-16; (malformed) zf531Tg + MO1-gas6 ZDB-PUB-140317-16
- cxcl8a (C-X-C motif chemokine ligand 8a): (malformed) y1Tg + MO1-cxcl8a ZDB-PUB-110518-5; (malformed) y1Tg + MO2-cxcl8a ZDB-PUB-110518-5
- tie1 (tyrosine kinase with immunoglobulin-like and EGF-like domains 1): (aplastic/hypoplastic) y1Tg + MO1-tie1 ZDB-PUB-151006-4
- gmfg (glia maturation factor, gamma): (aplastic) y1Tg + MO1-gmfg ZDB-PUB-130131-9
- wnk1b (WNK lysine deficient protein kinase 1b): (hypoplastic) y1Tg + MO4-wnk1b ZDB-PUB-140830-2
- igfbp7 (insulin like growth factor binding protein 7): (hypoplastic) y1Tg + MO1-igfbp7 ZDB-PUB-090629-14
- cep41 (centrosomal protein 41): (ruptured) s843Tg + MO1-cep41 ZDB-PUB-191231-25; (ruptured) s843Tg + MO2-cep41 ZDB-PUB-191231-25; (ruptured) cep41<skk1/skk1>; s843Tg ZDB-PUB-191231-25
- itgb1a (integrin subunit beta 1a): (blood vessel morphogenesis decreased occurrence) s843Tg + MO1-itgb1a ZDB-PUB-161027-4
- scube2 (signal peptide, CUB domain, EGF-like 2): (decreased width) scube2<as403/as403>; sd2Tg; y1Tg (AB) ZDB-PUB-210401-11
- phkg1a (phosphorylase kinase, gamma 1a (muscle)): (aplastic) y1Tg + MO1-phkg1a ZDB-PUB-120105-66
- ap1g2 (adaptor related protein complex 1 subunit gamma 2): (malformed) sd2Tg; y1Tg + MO1-ap1g2 ZDB-PUB-170405-7
- nostrin (nitric oxide synthase trafficking): (shape) y1Tg + MO3-nostrin ZDB-PUB-120706-13; (malformed) y1Tg + MO3-nostrin ZDB-PUB-120706-13; (broken) y1Tg + MO3-nostrin ZDB-PUB-120706-13
- vhl (von Hippel-Lindau tumor suppressor): (morphology) vhl<hu2117/hu2117>; y1Tg ZDB-PUB-151028-6; (increased size) vhl<hu2117/hu2117>; y1Tg ZDB-PUB-151028-6
- tinagl1 (tubulointerstitial nephritis antigen-like 1): (immature) y1Tg + MO1-tinagl1 ZDB-PUB-101122-24
- myo6a (myosin VIa): (malformed) y1Tg + MO1-myo6a ZDB-PUB-100504-20
- aggf1 (angiogenic factor with G-patch and FHA domains 1): (morphology) la116Tg + MO2-aggf1 ZDB-PUB-121206-18; (immature) AB + MO1-aggf1 ZDB-PUB-121206-18; (immature) AB + MO2-aggf1 ZDB-PUB-121206-18; 1 more
- eif4ebp3l (eukaryotic translation initiation factor 4E binding protein 3, like): (spatial pattern) y1Tg/y1Tg + MO2-eif4ebp3l + MO3-eif4ebp3l ZDB-PUB-220911-13; (spatial pattern) y1Tg/y1Tg + MO3-eif4ebp3l ZDB-PUB-220911-13; (spatial pattern) y1Tg/y1Tg + MO2-eif4ebp3l ZDB-PUB-220911-13
- ano6 (anoctamin 6): (malformed) zf565Tg + MO1-ano6 ZDB-PUB-141112-7; (aplastic) zf565Tg + MO2-ano6 ZDB-PUB-141112-7; (malformed) zf565Tg + MO2-ano6 ZDB-PUB-141112-7; 1 more
- tln1 (talin 1): (vascular plexus decreased branchiness) tln1<uq1al/uq1al>; uq11bhTg ZDB-PUB-221101-11
- sdf4 (stromal cell derived factor 4): (malformed) zf565Tg + MO1-sdf4 ZDB-PUB-141112-7; (aplastic) zf565Tg + MO2-sdf4 ZDB-PUB-141112-7; (malformed) zf565Tg + MO2-sdf4 ZDB-PUB-141112-7
- vegfaa (vascular endothelial growth factor Aa): (hypoplastic) y1Tg + MO1-vegfaa ZDB-PUB-090629-14; (absent) vegfaa<zf1090/zf1090>; s843Tg ZDB-PUB-171019-22; (hypoplastic) s843Tg + MO1-vegfaa ZDB-PUB-120822-27
- nme2b.1 (NME/NM23 nucleoside diphosphate kinase 2b, tandem duplicate 1): (malformed) y1Tg + MO2-nme2b.1 ZDB-PUB-140826-13
- kif11 (kinesin family member 11): (morphology) s843Tg + MO1-kif11 ZDB-PUB-140210-15; (absent) s843Tg + MO1-kif11 ZDB-PUB-140210-15
- yap1 (Yes1 associated transcriptional regulator): (constricted) yap1<ncv101/ncv101>; y1Tg ZDB-PUB-170330-7; (morphology) yap1<ncv101/ncv101>; y1Tg ZDB-PUB-170330-7
- bmper (BMP binding endothelial regulator): (malformed) y1Tg + MO3-bmper ZDB-PUB-130605-21
- hdac9b (histone deacetylase 9b): (malformed) y1Tg + MO3-hdac9b + MO4-tp53 ZDB-PUB-150422-15; (malformed) y1Tg + MO4-hdac9b + MO4-tp53 ZDB-PUB-150422-15
- wars2 (tryptophanyl tRNA synthetase 2, mitochondrial): (morphology) bw17Tg + MO1-wars2 ZDB-PUB-160709-8
- cald1b (caldesmon 1b): (aplastic) WT + MO1-cald1b ZDB-PUB-081105-18
- rab13 (RAB13, member RAS oncogene family): (aplastic) s844Tg + MO1-rab13 ZDB-PUB-110520-2; (aplastic) s844Tg + MO2-rab13 ZDB-PUB-110520-2
- rnf213a (ring finger protein 213a): (morphology) rnf213a<zf1060/zf1060>; zf531Tg ZDB-PUB-160430-9
- engl (endoglin, like): (absent) y1Tg + MO1-engl ZDB-PUB-120522-4
- hdac6 (histone deacetylase 6): (morphology) y1Tg + MO2-hdac6 ZDB-PUB-110823-2; (morphology) y1Tg + MO1-hdac6 ZDB-PUB-110823-2
- hsp70l (heat shock cognate 70-kd protein, like): (malformed) y1Tg + MO1-hsp70l ZDB-PUB-121127-12
- flt1 (fms related receptor tyrosine kinase 1): (endothelial cell increased amount) flt1<ka601/ka601>; y7Tg ZDB-PUB-170111-3
- ptprb (protein tyrosine phosphatase receptor type b): (increased permeability) y1Tg + MO2-ptprb ZDB-PUB-121221-13
- twsg1b (twisted gastrulation BMP signaling modulator 1b): (malformed) y1Tg + MO1-twsg1b ZDB-PUB-130605-21
- ptger3 (prostaglandin E receptor 3 (subtype EP3)): (hypoplastic) y1Tg + MO1-ptger3 ZDB-PUB-170304-5
- hspg2 (heparan sulfate proteoglycan 2): (aplastic) y1Tg + MO1-hspg2 ZDB-PUB-080429-1; (aplastic) zn1Tg + MO1-hspg2 ZDB-PUB-080429-1; (aplastic) y1Tg + MO3-hspg2 ZDB-PUB-080429-1; 1 more
